# increased interleukin-5 secretion

Organism: Mus musculus (genes given as human orthologs)
Source: Harmonizome dataset MPO Gene-Phenotype Associations
Set type: phenotype
Association: gene-phenotype associations from phenotyping studies of knockout mice
Measurement: association by various assays depending on phenotype

increase in the production or release of a cytokine that promotes differentiation and activation of eosinophils; it also triggers activated B-cells to differentiate into immunoglobulin-secreting cells (Mammalian Phenotype Ontology, MP_0008702)

Genes (21):
- GPR34 (G protein-coupled receptor 34)
- MMP9 (matrix metallopeptidase 9)
- CISH (cytokine inducible SH2 containing protein)
- MEFV (MEFV innate immunity regulator, pyrin)
- TNFRSF21 (TNF receptor superfamily member 21)
- RAD50 (RAD50 double strand break repair protein)
- IL4 (interleukin 4)
- TNFSF13 (TNF superfamily member 13)
- CD300LF (CD300 molecule like family member f)
- HCK (HCK proto-oncogene, Src family tyrosine kinase)
- HAVCR1 (hepatitis A virus cellular receptor 1)
- CTSE (cathepsin E)
- GPR84 (G protein-coupled receptor 84)
- FLG (filaggrin)
- ATF3 (activating transcription factor 3)
- FYN (FYN proto-oncogene, Src family tyrosine kinase)
- TSLP (thymic stromal lymphopoietin)
- RGS16 (regulator of G protein signaling 16)
- IFNG (interferon gamma)
- NFATC2 (nuclear factor of activated T cells 2)
- CCR4 (C-C motif chemokine receptor 4)

Link: http://www.informatics.jax.org/searches/Phat.cgi?id=MP:0008702
